Organism: Homo sapiens
Source: Gene Ontology annotations
Aspect: molecular function
Evidence codes: IDA direct assay; IEA electronic annotation

Genes annotated directly (1):
- DHODH: enables, IDA PMID:8925840; IEA

GO term: dihydroorotate dehydrogenase (quinone) activity
(S)-dihydroorotate + a quinone = orotate + a quinol.
Identifier: GO:0106430
Parent terms: is a dihydroorotate dehydrogenase activity; is a oxidoreductase activity, acting on the CH-CH group of donors, quinone or related compound as acceptor
